# LC1SQSF LUNG

Organism: Homo sapiens
Source: Enrichr library Cancer Cell Line Encyclopedia
Set type: genes highly expressed in a cancer cell line relative to other lines
Resource: https://portals.broadinstitute.org/ccle/home

Genes (186):
ABCA13, ABCC2, ACAP2, ACP4, ADAM17, ADH7, ADHFE1, ADSS2, AFM, AOC2, AOC3, ARL15, B4GALNT1, BPIFB6, C14orf180, C6orf15, CALN1, CAPS2, CARMIL3, CBY2, CCL27, CFAP100, CFAP53, CFAP73, CIMAP2,
CLDN20, CLEC2L, COA6, COL24A1, CTCFL, CYP26A1, CYP4F11, DCAF12L2, DGKG, DHFR2, DICER1-AS1, DIRAS2, DLX4, DSPP, ENPP7, ESRG, EXOC3-AS1, F2RL2, FAM238C, FAM90A1, FAT2, FETUB, FLJ30679, FLJ35946, GAB4,
GARIN1B, GARIN4, GAST, GBP6, GCLM, GOT1L1, GPC3, GPR37L1, HOXD12, HPD, HSPB3, IQCN, KLRD1, KRABD5, KRT16, KRT6A, KRT6B, KRT6C, KRT75, KRTDAP, LILRA4, LILRB5, LINC00314, LINC00470, LMLN,
LOC100128840, LOC100131354, LOC100287437, LOC100292680, LOC100505659, LOC100505783, LOC100505862, LOC100505928, LOC100505983, LOC100506236, LOC100506252, LOC100506414, LOC100506418, LOC100506553, LOC100506642, LOC100506769, LOC100507146, LOC100507297, LOC100507332, LOC100507630, LOC100652965, LOC127841, LOC152217, LOC201651, LOC284788,
LOC400752, LOC401324, LOC440173, LOC728819, LOC90499, LRTM2, LSG1, MAGEA11, MAGEA4, MIR4453HG, MORN1, MSC, MYADML2, MYNN, MYORG, NAP1L2, NCBP2, NMRAL2P, NMUR1, NOTCH3, NSUN3, NTRK2, NXPE3, OPRK1, OR2B2,
OSGIN2, PDCD10, PDHA2, PDZD7, PHC3, PHF3, PI3, PIGX, PKP1, POM121L9P, POU3F4, PPP1R3F, PRB1, RASGEF1C, RFPL1S, RIT1, RNF112, RNF168, SACK1C, SAP25, SCT, SEC62, SENP5, SESN3, SKIL,
SLC26A1, SLC30A3, SLC52A1, SLC5A12, SLC7A8, SNORD8, SOFU1, SOST, SPAG8, SPARCL1, SPRR1A, SPTSSA, SRFBP1, TAC4, TBCCD1, TGM3, THAP5, THSD7B, TIGD4, TMEM116, TMEM239, TMTC1, TP63, TPRG1, TRBV24-1,
TREML3P, TTC23L, TUBA8, UBXN7, VIT, WDR53, WNT2B, WWC2-AS2, ZAN, ZNF354C, ZNF778
